adenine salvage
Saccharomyces cerevisiae S288C, Gene Ontology annotations

Any process that generates adenine, 6-aminopurine, from derivatives of it without de novo synthesis.

Identifier: GO:0006168
Synonyms: adenine salvage pathway
Parent terms: is a purine nucleobase salvage; is a adenine biosynthetic process
Aspect: biological process
Evidence codes: IBA biological aspect of ancestor; IEA electronic annotation; IMP mutant phenotype

Genes annotated directly (2):
- APT1 (adenine phosphoribosyltransferase APT1): involved in, IMP PMID:9864350; IEA; IBA
- APT2 (adenine phosphoribosyltransferase APT2): involved in, IBA
